GOBP_ENDOTHELIAL_CELL_MORPHOGENESIS
Homo sapiens, MSigDB 2026.2.Hs, GO biological process

endothelial cell morphogenesis

Exact source: GO:0001886

Members (6):
CDH5 MET AMOTL2 STC1 COL18A1 MAGI1
